# METHANANDAMIDE

Organism: Homo sapiens
Source: Probes & Drugs

Targets (10):
- FTL (ferritin light chain): biochemical pActivity 4.55
- ALDH1A1 (aldehyde dehydrogenase 1 family member A1): biochemical pActivity 5.15
- THRB (thyroid hormone receptor beta): biochemical pActivity 4.3
- KCNK9 (potassium two pore domain channel subfamily K member 9): inhibitor
- KCNK3 (potassium two pore domain channel subfamily K member 3): blocker; biochemical pActivity 6.15; cellular pActivity 7.0
- CNR2 (cannabinoid receptor 2): biochemical pActivity 6.07; cellular pActivity 6.66
- FFP: biochemical pActivity 4.65
- BLM (BLM RecQ like helicase): biochemical pActivity 4.5
- CNR1 (cannabinoid receptor 1): biochemical pActivity 7.6
- TDP1 (tyrosyl-DNA phosphodiesterase 1): biochemical pActivity 4.55
